microRNA set: maintenance of epithelial cell apical/basal polarity (GO:0045199)
Species: Mus musculus
Database: miEAA, GO Annotations indirect mature

microRNAs (26):
mmu-miR-466p-5p, mmu-miR-1187, mmu-miR-466e-5p, mmu-miR-340-5p, mmu-miR-297b-5p, mmu-miR-344e-3p, mmu-miR-1198-5p, mmu-miR-297a-5p, mmu-miR-297c-5p, mmu-miR-511-3p, mmu-miR-466d-5p, mmu-miR-466l-5p, mmu-miR-410-3p, mmu-miR-374b-5p, mmu-miR-466k, mmu-miR-142a-5p, mmu-miR-369-3p, mmu-miR-425-5p, mmu-miR-541-5p, mmu-miR-466a-5p, mmu-miR-324-3p, mmu-miR-344d-3p, mmu-miR-154-5p, mmu-miR-140-5p, mmu-miR-149-5p,
mmu-miR-466i-5p
